# septooptic

Organism: Homo sapiens
Source: Harmonizome dataset GeneRIF Biological Term Annotations
Set type: biological term
Association: gene-biological term associations from literature-supported statements describing functions of genes
Measurement: association by literature curation

Genes (10):
- FGF8 (fibroblast growth factor 8)
- FGFR1 (fibroblast growth factor receptor 1)
- HESX1 (HESX homeobox 1)
- LHX2 (LIM homeobox 2)
- PROK2 (prokineticin 2)
- PROKR2 (prokineticin receptor 2)
- PROP1 (PROP paired-like homeobox 1)
- SIX3 (SIX homeobox 3)
- SOX2 (SRY-box transcription factor 2)
- SOX3 (SRY-box transcription factor 3)
